# Genes directly regulated by the AML1-ETO (RUNX1-RUNXT1) fusion oncoprotein

Organism: Homo sapiens
Source: Enrichr library Enrichr Users Contributed Lists 2020
Set type: gene lists contributed by users
Resource: https://maayanlab.cloud/Enrichr

Genes (60):
CD44, TESC, ADCY7, BCL2, MBP, IQGAP2, ZBTB16, PLIN2, BCL3, SH3TC1, RPS6KA1, CPNE5, XYLT1, SASH3, NFKBID, PRAM1, ATP13A2, FCN1, SIGLEC6, PSTPIP1, DUSP10, GBE1, NFE2, UNC5B, TSPAN32,
CD82, CEBPA, EMID1, NEDD9, ZFP36L2, TBC1D30, PRR5L, HSH2D, SELPLG, ST3GAL4, PFKFB4, CD33, IGFBP7, SLC12A7, SLC1A4, TMEM45A, IL17RA, LAPTM5, CYTH4, FCN2, ABI3, CST7, PTPN22, CHST12, TFRC,
OGG1, BPI, ELF4, ATP2B4, NRP1, RASSF2, TLE4, CBFA2T3, NKD2, SLC43A3
